autosomal recessive osteopetrosis 5
Homo sapiens, GenCC gene-disease validity submissions

Identifier: MONDO:0009817

Genes (1):
- OSTM1 (osteoclastogenesis associated transmembrane protein 1): definitive (autosomal recessive, ClinGen) PMID:12627228 PMID:15108279; strong (autosomal recessive, Genomics England PanelApp); strong (autosomal recessive, Labcorp Genetics (formerly Invitae)) PMID:12627228 PMID:15108279; strong (autosomal recessive, PanelApp Australia) PMID:12627228 PMID:15108279
